Organism: Danio rerio
Source: FishEnrichr library GO Biological Process GeneRIF Predicted zscore
Set type: genes predicted for the term from their co-expression with genes already linked to it

Genes (79):
kdr, fosl2, gadd45ab, cldn5a, kdrl, cdh1, fermt2, trpv4, casp2, slc25a25a, dll4, hmox1a, irag2, heg1, marchf8, ldb2a, tie1, notch1b, vps39, flt4, anln, tnpo2a, acvrl1, sox7, slc16a3b,
drc4, tmem88a, urb2, aspm, micall2a, fosab, piwil2, ednraa, abrab, pak4, sycp1, sox18, prdm5, eng, brca2, esama, mylipa, micall2b, crip2, dnaaf11, etsrp, jdp2b, cep72, spry4, prex1,
robo4, scube1, ahctf1, hlx1, sqstm1, sass6, hey2, ehd1b, egfra, stab2, lmo7b, ddit3, il4r.1, hspa5, cdh5, tlr3, rnf213a, slc31a1, disp1, nme2a, flt1, kif17, trpm7, ctsba, kif11,
znf574, kank3, top2a, csrp1a

Gene list: retinal metabolic process (GO:0042574)
